Eomes (eomesodermin)
Mus musculus, ChIP-Atlas target genes

Method: ChIP-seq peaks within 1 kb of the transcription start site, averaged over public experiments; at most 1,000 genes are listed

Genes ranked by mean peak score (1000):
Ccng2 Dhrs9 Lrig1 Tes Gaa Usp31 Asmt Atxn2l Ankrd46 Sspn Vps37c Dynlt1a Dclk1 Ppfibp2 Ylpm1 Rubcn Foxj3 Kbtbd7 Frg2f1 Fyttd1 Ncbp3 Adnp Cabcoco1 Inpp4a Smc5
Vps51 Ublcp1 Dock2 Ldlrad4 Nabp2 Bhlhe40 Slc35b4 Golga7 Eif3d Mmachc Ccdc163 Fau Mis18bp1 Tpm3 St6galnac4 Arpc2 Wdr82 Nkg7 Cltc Gimap7 Ptp4a2 Klhl6 Rbm25 Tmem134 Aip
Abhd18 Tiam1 Rel Ist1 Psap Zfp41 Usp47 Lysmd3 Soat2 Serbp1 Zc3h6 Cep295nl Snx5 Mgme1 Mon2 Naa30 Afmid S100a3 Ftmt Pabpc4 Sema4d Rgcc Il15ra Slc25a17 Picalm
Rps16 Slc35a5 Atg3 Naa15 Jmjd7 Zcwpw2 Azi2 Chmp4b Nup153 Plbd2 Arf4 Uap1 Csnk1a1 Vps26c Maff Pde7a Duoxa2 Duox2 Pmepa1 Ap1g1 Kcnn4 Chmp7 St8sia4 Dclre1b Ap4b1
Ift57 Slc25a51 Ifi204 Xtbd1 Sfi1 Rnps1 Map3k2 Ctsc Clta Fth1 Utp3 Snx18 Fasl Il2rb Twf1 Otud4 Nus1 Itprid2 Trp53rka Psmd4 Fgd4 Rtn4 Spty2d1 Gabarap 2300009A05Rik
Tob2 Stx11 Osbpl8 Usf3 Pafah2 Marchf6 Zfp622 Trim36 Etfrf1 Dnai7 Ankrd55 Zfp91 Lpxn Chid1 Pigo Pafah1b1 Flt3l Creb1 Synj2 Kmt2a D16Ertd472e Uchl5 Ro60 Cops8 Apmap
Akap11 Pilrb1 Tbc1d23 Zfp62 Pithd1 Mycbp2 Psmg1 Cndp2 Hdgf Gbp3 Rab6a Pxk Xrn1 Trim9 Rbpj Kdm1a Nme1 Ift46 Tfb2m Cnst Ppp1ccb Tmed5 Ccdc18 Rwdd1 Ube2z
Malt1 Mtmr14 Cpne3 Sos2 Ets1 Pabpc1 Dhcr7 Kcnab1 Apobr G2e3 Clic4 Mfsd8 Med23 Trip13 Ints1 Brd9 Sntb2 Dynlt2a2 Dynlt2a3 Bard1 Kbtbd6 Suco Kbtbd3 Aasdhppt Oasl1
Slc38a10 Pcbp2 Rap2c Lnpep Ythdc1 Exo5 Fyn Dcaf10 Aacs Cep120 Adpgk Mapk14 Utp25 Ifit3b Slc3a2 Tcte3 Spag9 Gspt1 Zbp1 Xcl1 H3c15 H3c14 Uck2 Cln3 Ermardl1
Vamp4 Lrp10 Arhgap24 Ankrd6 Nup93 Necap1 Mphosph8 Rpl27 Madd Dnajb1 Ppp1cc Sdk1 Hsd11b1 Trim30c Prpf40a Arl6ip6 Rnf19b H2-T24 Pold3 Clptm1l Pim1 Amz2 Cfap77 Hspa8 Hibch
Rpl32l H2ac18 Vps18 Rsbn1 Fbxo30 Prdx6 Hps5 Gtf2h1 Abcg2 Gna13 Gpd2 Lax1 Nsun4 Fxr2 Hnrnpd Piezo1 Mapkbp1 Arhgap45 Ddx47 Eed Il21r Dhx8 Arsb Tinf2 B4galt1
Arf3 Cox7a2 Psmd12 Ifi205 Bbs12 Rnf113a2 Hjurp A730008H23Rik Hace1 Cyp51 Ndufv1 Btbd6 Azin1 Ubb Zkscan1 Pip4k2a Rabgap1l Rbm39 Ksr1 Ccni 2010109A12Rik Aebp2 Taf9 Rad17 Ak6
Ppp2r5e Dph5 Sppl3 Eif2ak4 Nadsyn1 Ppp1r8 Nufip2 Ube3c Fbxo15 Atp6v0a1 Tspan9 Cluh Urgcp Tpt1 Magoh Slc9a1 Rad18 Tmem65 Ly6g6f Wac Sorbs1 Bzw1 Spcs3 H2ac19 Ddx52
Ccl3 Arih1 Birc6 Ifit3 Gramd2a Zfp560 Nbn Aasdh Mki67 Zfp142 Bcs1l Ppil3 Nif3l1 Ktn1 Luc7l2 Smpd1 Ppp1r15b Gm15501 Ttyh1 Lrrc59 H2-M3 Srsf9 Faf1 Tmem59 Tceanc2
Sesn2 Med7 Ermardl2 Ttc14 Tnfaip3 Ppp2ca Dusp5 Ppia Ppil4 H2az1 Runx1 Jmjd1c Aftph Cpsf6 Rfk Actr3 Wdfy2 Oasl2 Tbc1d1 Thoc1 Rbck1 Vav2 Sult2b1 Bcl2a1b Atp1b3
Rhoq Ube2d3 Mtres1 Anapc11 Alyref Il12rb2 Nr4a1 Tmem135 Cep70 Rbm48 Pex1 Ythdf2 Slc7a5 Ric8b Synpo Stat1 Ifi211 Sh3rf1 Trappc9 Polk Cert1 Polr1has Polr1h Mapre2 Atg16l1
Abhd4 Aldh3a2 Mrfap1 Eef1g Vmp1 Uspl1 Ptrh2 Pepf Flywch1 Htra2 Pou5f1 Ccl5 Zc3hav1 Harbi1 Eif1 A130010J15Rik Mapkapk2 Raf1 Eef1a1 Qtman Sde2 Ppm1a Dnajb4 Mknk2 Hint3
Tespa1 Rnf182 Ano10 Ifi202b Metap1d Calm3 Rsl1d1 Akirin1 Calm2 Hemgn Ermard Isca1 Cyrib Pemt Ntmt1 Rps20 Nudcd3 Cyhr1 Eif3f Kdm3a Trp53i11 Lims1 Bcl2a1d Zfp830 Ddx20
Cdca7 Cct6b Znfx1 Senp5 Chaf1b Lonp2 Hnrnpf Ube2e3 Mapkap1 Lta4h Trim44 Rnaset2b Med13 Calm1 Emc7 E2f4 Myl6b Ppp1r3b Pdhx Gtpbp8 Apip Phlda1 Mtf2 Szt2 Med8
Nfkbiz Cenpu Dusp1 Smarcd2 Limk2 Ube2d2a Tmpo Lmtk2 Ilrun Acad9 Zyx Ubfd1 Ears2 Nsmce4a Tnnt3 Nsd3 Birc5 Ccny Atg13 Gm10509 Cdc5l Ap1b1 Trap1 Rab14 Gzmb
Ypel5 Klhdc8b Ccdc71 Macrod2 Mterf1a Ahi1 Tspan14 Stx18 Gadd45g Ap5m1 Katnal1 Gxylt1 Adss Kif21b Scarb2 Rps29 Isg15 Mlf2 Stk24 Zc3h14 Spink8 Ccdc50 Hs6st1 Tnfsf14 Lrp11
H2-Q10 Wfdc21 Morc3 Ctla2a Bcat2 Arid1a Csnk1g2 Vim Eif3b Snap23 Inafm1 Atr 1700065D16Rik Taf5 Hnrnpa0 Thap12 Brpf1 Xpo6 Hdlbp Nudt9 Cast Ttc41 Hsp90b1 Psmd7 Chmp5
Bag1 Ifit1bl2 Ifit1 Snx3 Psmd3 Zbtb18 Triap1 Ppp1r2 Gatc Vgll4 Diras2 Cdk5rap1 Arglu1 Med6 Asf1b Ptges3 Scand1 Cnbd2 Tigit Tcf19 Irag2 Cchcr1 Limk1 Scpppq1 Anapc5
Epb41l2 Arhgap9 Ppp3ca Smad4 Anapc4 Ythdf3 Tmem245 Tcf3 Dgkz Or10aa1 L3mbtl2 H2aj Usp32 Sh2d2a Cd28 Cipc Npat Atm Kri1 Pou2af1 H3f3c Ncald Wdr36 Hibadh Irf2
Mctp2 Spop Gse1 Sh3glb1 Ppp6r1 Ifngr1 Setx Serpine2 Nudt18 Arg1 Rab2a Ptprj Bltp1 Ep300 Elk4 C2cd5 Cdc50a Kctd5 Sfr1 Sema6b Tyw5 Maip1 Chmp6 Acot7 Mrpl40
Hira Prf1 Hinfp Kdm2a Pnrc1 Fbxw7 Epc1 Ccnl1 Spg7 Ythdf1 Trappc8 Tpr Odr4 Ppat Paics Rnf115 Polr3c Mnt Ypel3 Mterf1b Trim41 Gpr18 Fshr Zfp385b H2-K1
Guk1 Casc3 Atf2 Txnl4b Sugct Mplkip Dhx38 Tbcd Ppp1r12a Rexo4 Nfx1 Kpnb1 Polr2a Cdc6 Runx3 Eps15 Bmp4 Bicdl1 Dnpep Mcl1 Fosl2 Drc8 Spred1 Ccna2 Zeb1
Prdm4 Zfp667 Cers5 Axin1 Stx16 Sgf29 Ptdss2 Kdm2b Rbbp6 Psmb2 Gatad2a Zbtb8a Tsc1 Rab10 Etv6 Ncbp2 Ncbp2as2 Zfp451 Raly Ints6 Atf4 Gm2a Prpf18 Zdhhc24 Rad23b
Dnajc10 Actn3 Ehd1 Zdhhc13 Tbc1d14 Rffl Agfg1 Ccl20 Skil Traf3ip2 Mllt1 Eepd1 Tlk2 Rapgef6 Mtch1 Rpl37 Grap2 Zfp983 Lsm14b Aoc1l1 Nlrc3 Sp4 Tatdn2 Ptk2 Pcna
Pkp4 Gfod1 Crlf3 Zswim9 Lig1 Cant1 Tas1r1 Nol9 Vasp Nedd9 Gne Kxd1 Sh3bp5 Cyb5r3 Chic2 Clcn3 Dusp2 Alms1 Copg1 Klf3 Serhl Ptpn4 Ms4a20 Hspe1 Hspd1
Dennd5a Mob4 Scaf11 H3f3b Cat Cic Tex2 Zfp677 Tnfaip8 Agps Ccdc92 Atf6 D2hgdh Scrib Mapkapk5 Crebrf Notch2 Fbxo11 Chmp1b Smap2 Sidt1 Timm23 Arhgef3 Npas4 Kcnk7
Dennd6b Rad50 Cwh43 Rad1 Cyld Brix1 Cacul1 Epg5 Nabp1 Cxcl10 Rnf187 Wasl Usp12 Avl9 Zfp473 Vrk3 Gcnt2 Zfp609 Tedc1 Grk2 Tut4 Mdc1 Parp6 Hipk1 Tram1
Plekhm1 Ranbp3 Mphosph10 Mcee Txndc9 Tfip11 Eif5b Endov Rab33b Neurl4 Grb2 Ccdc88a 2810408A11Rik Rpia H1f2 Eif6 Ap1ar Tfeb Idh1 Ndst1 Phf20l1 Nfkbia Il16 Rnaset2a Zfand5
Srsf11 Slc35e1 Mob3a Izumo4 Snx11 Dapp1 Sema6c Cds2 Reps1 Ptbp3 Rfx3 Klrc2 Ttll11 Gsk3a Snap29 Pi4ka Ubn1 Glyr1 Emp1 Mcc Pikfyve Rangap1 Ankrd1 Zfp87 Kifc2
Trmt2a Ranbp1 Wipf2 Mtpn Rabggta Celf2 Itga4 Hscb Chek2 Zfp639 Ccnt2 Baz1b Pkn2 Lmnb1 Cep57 Oser1 Ifrd1 Erlin2 Lrrfip2 Atp11b Nrg4 Ftl1 Vps54 Timp3 Eif2ak3
Exoc5 Arhgap18 Serpinb8 Ybx3 Nenf Matcap2 Tsc22d1 Lmbrd1 Ppp1r15a Plekha4 Cmpk2 Mmaa Khdrbs1 Josd1 Psma1 Yipf1 Eif3j2 Eif3j1 Slc39a9 Exoc2 Erh Tcp1 Mrpl18 Mark2 Klrc3
Eif4a1 Tent2 Rasa1 Hspa4 Usp53 Usp3 Lag3 Nub1 Hspbp1 Tax1bp1 Cldn4 Snrnp35 Gtf3c5 Nucb1 Peli1 Wnt16 Nuak2 Gucd1 Ppp2r5a Nf2 Ube2q1 Tor1aip2 Cherp Tor1aip1 Zfp652
Nrbf2 Rai1 Ugcg Wdr1 Rnf216 Sdhaf2 Sap30 Cpsf7 Vamp3 Ino80e Hirip3 Cdk16 C1qtnf6 Ankrd13c Zfp113 Tex14 Tfrc Tnfrsf8 Senp8 Myo9a Gas7 Strap Lrch1 Srsf3 Tex30
Rab11fip1 Herpud2 Nsmce1 Arf6 Gch1 Scaf8 Hmgb2 Cd47 Rraga Stk38l Hexim2 Cab39 Mgat1 Pcnp Zfp664 Krr1 Gpatch8 Tmem170b Dapk2 Rab5a Pim3 Mcrs1 Gins3 Nle1 Serf2
Herc3 Slc16a1 Kdm5a Commd5 Cfap97 Pcmt1 Cst3 Slc39a10 Ssh2 Jade2 Pradc1 Lonp1 Cct7 Catsperd Nol8 Cetn4 Cenpp BC003965 Napa Cdiptos Cdipt Vapa Arhgap29 Spink4 Stat3
